PRPF4 (pre-mRNA splicing tri-snRNP complex factor PRPF4)
Homo sapiens, TFLink, small- and large-scale evidence

Targets (2733):
AAGAB, AAK1, AAR2, AARS1, AASDHPPT, AATF, ABCB10, ABCB9, ABCE1, ABI2, ABITRAM, ABL1, ABTB1, ABTB2, ACACA, ACD, ACER3, ACKR2, ACOT2, ACOT7, ACP1, ACSL1, ACSL3, ACTB, ACTL6A,
ACTN1, ACTN4, ACTR1B, ACTR3B, ACTR3C, ACVR2B, ADAP1, ADAT2, ADCK1, ADD1, ADGRL1, ADK, ADNP, ADRM1, ADSL, AEN, AFDN, AFF1, AFMID, AGA, AGAP3, AGBL3, AGFG1, AGK, AGL,
AGO3, AGPAT5, AGPS, AGRN, AHCTF1, AHCYL1, AHDC1, AHSA1, AHSA2P, AIG1, AJUBA, AK2, AK7, AKAP10, AKAP9, AKIP1, AKIRIN1, AKIRIN2, AKR1A1, AKR7A2, AKT1S1, AKT2, ALDH16A1, ALDH9A1, ALG3,
ALG8, ALKBH2, ALKBH5, ALPL, AMMECR1, ANAPC10, ANAPC16, ANG, ANGEL1, ANK1, ANKIB1, ANKLE2, ANKMY1, ANKMY2, ANKRD11, ANKRD13D, ANKRD17, ANKRD24, ANKRD31, ANKRD36, ANKRD40, ANKRD46, ANKRD50, ANPEP, ANXA2R,
ANXA4, ANXA7, AP1AR, AP1G1, AP2A2, AP2S1, AP3D1, AP4B1, AP4E1, AP5S1, APBB3, APC, APLP2, APOC3, APOL3, APOO, APPBP2, APTX, ARAP1, ARCN1, AREG, ARF4, ARFGAP2, ARFIP2, ARGLU1,
ARHGAP1, ARHGAP22, ARHGAP27, ARHGAP5, ARHGAP6, ARHGEF1, ARHGEF11, ARHGEF12, ARHGEF16, ARHGEF17, ARHGEF2, ARHGEF25, ARHGEF37, ARID1A, ARID1B, ARID2, ARID4B, ARID5A, ARIH1, ARL15, ARL2, ARL2-SNX15, ARL2BP, ARL6IP4, ARL6IP6,
ARL8B, ARMC1, ARPC1A, ARPC4, ARPC4-TTLL3, ARPC5L, ARPP19, ARRDC3, ARSG, ASB3, ASCC1, ASCC2, ASCC3, ASF1B, ASGR1, ASH2L, ASL, ASMTL, ASNS, ASPSCR1, ASXL2, ATAD5, ATF1, ATF7, ATF7-NPFF,
ATF7IP2, ATG10, ATG12, ATG13, ATG16L2, ATG4C, ATG9B, ATL2, ATN1, ATOSA, ATOX1, ATP11A, ATP13A3, ATP13A4, ATP23, ATP2A2, ATP5F1B, ATP5MC3, ATP5MF, ATP5MF-PTCD1, ATP5PF, ATP6V0A1, ATP6V0B, ATP6V1A, ATP6V1G1,
ATP6V1H, ATPSCKMT, ATR, ATRAID, ATRIP, ATXN1, ATXN1L, ATXN2, ATXN7L1, ATXN7L3, AUH, AUP1, AURKB, AXDND1, AXL, AZI2, B3GALT4, B3GAT3, B3GLCT, B4GALNT4, B4GALT2, B4GALT4, BACH1, BACH2, BAG1,
BAG3, BAG6, BAIAP2, BANF1, BAP18, BAZ1B, BAZ2B, BBC3, BBLN, BCAM, BCAP29, BCAR1, BCAR3, BCAT1, BCAT2, BCCIP, BCL2L1, BCL2L11, BCL2L13, BCL2L2, BCL6, BCL7B, BCORL1, BCR, BECN1,
BEND3, BFAR, BHLHE40, BIN3, BLCAP, BLMH, BLOC1S4, BMF, BMI1, BMP4, BNIP1, BNIP2, BOD1L1, BOLA3, BPTF, BRCA2, BRD2, BRD3OS, BRIX1, BRK1, BRME1, BRMS1L, BRPF1, BRWD1, BSCL2,
BTAF1, BTBD1, BTBD19, BTF3L4, BTG1, BTG2, BTK, BUD13, BUD31, BZW2, C11orf68, C11orf98, C14orf39, C14orf93, C15orf40, C15orf61, C16orf95, C17orf58, C19orf12, C19orf25, C19orf44, C19orf48P, C19orf53, C1orf122, C1orf174,
C1orf216, C1orf53, C2, C20orf204, C21orf91, C22orf39, C2CD2L, C2CD5, C2orf42, C2orf68, C2orf92, C4orf33, C5orf63, C6orf136, C7orf25, C8G, C8orf58, C8orf76, C8orf88, CA8, CAB39L, CABLES2, CACNA1H, CACNB3, CAGE1,
CALM1, CALM2, CALM3, CALR, CAMK2N1, CAMKMT, CAMLG, CAND2, CANX, CAPRIN1, CAPZA1, CAPZB, CARHSP1, CARINH, CARM1, CARMIL2, CARS2, CASC3, CASKIN1, CASKIN2, CASP2, CATSPERD, CATSPERZ, CAV2, CBLL1,
CBX1, CBX2, CBX3, CBX8, CC2D1A, CCAR2, CCDC106, CCDC121, CCDC124, CCDC125, CCDC134, CCDC137, CCDC138, CCDC144NL, CCDC157, CCDC18, CCDC47, CCDC66, CCDC8, CCDC82, CCDC88A, CCDC88C, CCDC9, CCN1, CCNB2,
CCNC, CCND3, CCNDBP1, CCNE1, CCNG1, CCNI, CCNT1, CCS, CCT2, CCT3, CCT4, CCT5, CCT8, CD164, CD276, CD320, CD37, CD55, CD63, CDC37, CDC40, CDC42, CDC42EP4, CDC45, CDC73,
CDCA5, CDHR3, CDK11A, CDK11B, CDK12, CDK16, CDK4, CDK5RAP1, CDK9, CDKL3, CDKN2C, CDS2, CDT1, CEBPG, CELSR3, CENPA, CENPC, CENPF, CENPN, CENPS, CENPS-CORT, CENPT, CEP164, CEP295, CEP44,
CEP57, CEP76, CEP95, CETN3, CFB, CFL1, CFLAR, CHAC1, CHAF1B, CHAMP1, CHCHD10, CHCHD2, CHCHD4, CHCHD7, CHCT1, CHD1L, CHD2, CHD4, CHD9, CHFR, CHML, CHMP1A, CHMP4A, CHMP4B, CHMP5,
CHMP6, CHST2, CHTF8, CIC, CKB, CLDN6, CLIC1, CLIC4, CLN5, CLN6, CLOCK, CLPB, CLPTM1L, CLTA, CLTC, CMAS, CMBL, CMC1, CMC2, CMPK1, CMSS1, CMTR1, CNBD2, CNIH1, CNOT4,
CNOT7, CNOT8, COA6, COA7, COBL, COBLL1, COCH, COG1, COIL, COL11A2, COLGALT1, COMMD1, COMT, COP1, COPS3, COPS5, COPS6, COPS7B, COPS8, COQ4, COQ5, COQ8A, COQ8B, COQ9, CORO6,
COX10, COX4I1, COX7C, COXFA4, CPAP, CPEB4, CPNE1, CPSF1, CPSF7, CREB3L4, CREG1, CRELD2, CREM, CRLF3, CRY2, CRYBG2, CSAD, CSGALNACT2, CSKMT, CSNK1A1, CSNK1D, CSNK1E, CSNK1G1, CSNK2A1, CSPP1,
CTBS, CTCFL, CTDNEP1, CTDSP2, CTH, CTNNA1, CTNNB1, CTR9, CTSA, CTSC, CTSD, CTU2, CUL2, CUL4B, CUL9, CUX1, CWC22, CXCL2, CXXC4, CYB561A3, CYCS, CYGB, CYP26A1, CYP51A1, CYTH1,
CYTH2, CZIB, DAGLB, DAP, DBN1, DBNDD1, DBR1, DCAF17, DCAF6, DCAF8, DCLRE1B, DCP1A, DCPH1, DCPS, DCTN2, DCTN6, DCUN1D4, DCUN1D5, DCXR, DDAH2, DDI2, DDX1, DDX17, DDX19A, DDX19B,
DDX21, DDX39B, DDX3X, DDX3Y, DDX42, DDX5, DDX51, DDX55, DDX59, DDX6, DEAF1, DEDD, DEGS1, DEK, DELE1, DENND2B, DENR, DEPDC1, DEPDC1B, DEPDC5, DEPDC7, DERA, DERL1, DERPC, DGCR8,
DGKA, DGKQ, DGLUCY, DGUOK, DHPS, DHRS12, DHRS13, DHRS3, DHRS4L2, DHTKD1, DIABLO, DIAPH1, DIMT1, DIP2B, DIP2C, DISP3, DKKL1, DLEU1, DLL1, DMAP1, DMTF1, DMTN, DMXL1, DNAAF19, DNAAF8,
DNAH14, DNAH3, DNAI4, DNAJA1, DNAJA2, DNAJA3, DNAJB1, DNAJB11, DNAJB12, DNAJB14, DNAJB4, DNAJB6, DNAJC1, DNAJC13, DNAJC2, DNAJC27, DNAJC30, DNAJC7, DNLZ, DNTTIP2, DOHH, DOK1, DOT1L, DPCD, DPH7,
DPP8, DPP9, DPY19L3, DPY19L4, DPYSL2, DR1, DRAM1, DRAP1, DRC4, DSC2, DSP, DST, DTD1, DTL, DTNBP1, DTWD1, DTWD2, DUS1L, DUS2, DUS3L, DXO, DYNC2I2, DYNLL1, DYRK1A, DYRK1B,
E2F3, E2F6, E2F8, EBAG9, EBP, ECD, ECE2, ECHDC2, ECT2, EDC4, EDF1, EEA1, EED, EEF1A1, EEF1AKMT1, EEF1AKMT3, EEF1AKMT4, EEF1AKMT4-ECE2, EEF1D, EEF1E1, EEF1E1-BLOC1S5, EEF2, EEFSEC, EFCAB14, EFEMP2,
EFHD1, EFTUD2, EGFL7, EGLN2, EGLN3, EHD2, EHF, EHMT1, EIF1AD, EIF1B, EIF2A, EIF2AK2, EIF2B3, EIF2D, EIF3D, EIF3E, EIF3F, EIF4A1, EIF4A2, EIF4EBP2, EIF4G1, EIF5A, EIF5B, ELAC1, ELAVL1,
ELF1, ELF2, ELF4, ELK3, ELK4, ELMOD3, ELOC, ELOVL1, ELOVL2, ELOVL6, ELP1, ELP5, EMC10, EMC7, EMC8, EML3, ENKUR, ENOX2, ENPP3, ENTREP3, EP300, EPB41, EPB41L2, EPC2, EPCAM,
EPN1, EPO, EPRS1, EPS15, EPS8L1, ERAP1, ERBIN, ERC1, ERCC1, ERCC6L2, EREG, ERFE, ERI1, ERLEC1, ERLIN2, ERO1B, ERRFI1, ERVK3-1, ESCO2, ESYT1, ESYT2, ETAA1, ETNK1, ETV2, ETV5,
EWSR1, EXOC2, EXOC3L4, EXOC7, EXOG, EXOSC4, EZR, F2RL3, F7, FADS2, FAF1, FAM111A, FAM120B, FAM131A, FAM13B, FAM149B1, FAM151B, FAM168A, FAM168B, FAM180B, FAM187A, FAM193B, FAM222A, FAM222B, FAM227B,
FAM53A, FAM76B, FAM78A, FAM8A1, FAM91A1, FANCA, FANCC, FANCD2, FANCI, FAR2, FARSA, FASTKD4, FAT1, FBL, FBLN1, FBRSL1, FBXL20, FBXL4, FBXL5, FBXO15, FBXO17, FBXO21, FBXO22, FBXO24, FBXO30,
FBXO31, FBXO38, FBXO42, FBXO45, FBXO6, FBXO8, FBXW2, FBXW5, FBXW7, FBXW8, FDXR, FEN1, FGF11, FGF19, FGFR3, FGFR4, FHL2, FIBCD1, FIBP, FIGNL1, FIZ1, FKBP10, FKBP4, FKBP5, FLNA,
FLOT1, FLVCR1, FMC1, FMNL3, FN3K, FNTA, FOXA1, FOXA2, FOXP1, FOXRED1, FRA10AC1, FRAT2, FRG1, FRS3, FSCN1, FSD1L, FSIP1, FTL, FTO, FTSJ3, FUCA2, FUS, FUT6, FXYD5, G3BP1,
GAB1, GABARAPL2, GABPA, GABPB1, GABRE, GALNS, GALT, GANAB, GAPDH, GAPVD1, GAREM2, GARIN5A, GARNL3, GARS1, GART, GAS2, GAS2L1, GATA2, GATAD1, GATAD2B, GATC, GBA1, GCC1, GDF15, GEMIN7,
GET1, GET4, GFM1, GFPT1, GFUS, GGA1, GGPS1, GHITM, GID8, GIGYF2, GINS1, GINS3, GIPC1, GIT1, GK5, GLA, GLG1, GLMN, GLO1, GLS, GLT8D2, GLUD1, GLUL, GLYCTK, GLYR1,
GMEB1, GMIP, GMPR2, GNAI2, GNAS, GNB2, GNG5, GNG7, GNL2, GNL3, GNPDA1, GOLGA1, GOLGA3, GOLPH3, GORASP2, GOSR1, GPAT4, GPBP1, GPC2, GPHN, GPLD1, GPN1, GPN2, GPR108, GPR3,
GPS2, GPT, GRPEL1, GRPEL2, GRWD1, GSE1, GSKIP, GSN, GSTCD, GSTM2, GSTP1, GTF2A1, GTF2B, GTF2I, GTF3C3, GTF3C5, GTPBP3, GTPBP4, GUCD1, H1-10, H2AC11, H2AC14, H2AC21, H2AC4, H2BC13,
H2BC26, H4C1, H6PD, HADHB, HAPSTR1, HARBI1, HAT1, HAUS2, HAUS4, HBM, HBP1, HCCS, HCFC1, HCFC1R1, HCFC2, HDAC2, HDAC4, HDAC5, HDDC3, HDLBP, HEBP2, HELLS, HELQ, HEMK2, HERC4,
HEXIM1, HEXIM2, HFM1, HIGD1A, HINT3, HIRA, HLA-DMA, HLTF, HM13, HMCES, HMGA1, HMGB1, HMGB2, HMGB3, HMGCL, HMGCS1, HMGN4, HMOX2, HMX3, HNF1A, HNRNPA2B1, HNRNPC, HNRNPD, HNRNPF, HNRNPH1,
HNRNPH3, HNRNPK, HNRNPL, HNRNPM, HNRNPR, HNRNPU, HOMER3, HOOK2, HOXA4, HOXB2, HOXB3, HOXB7, HPCAL1, HPN, HPS1, HSP90AA1, HSPA1A, HSPA1B, HSPA1L, HSPA8, HSPA9, HTATIP2, HTATSF1, HTRA2, HTT,
HYAL2, HYLS1, IBA57, ICAM1, ICE1, ICE2, ID2, ID4, IDH1, IDS, IER3, IER5L, IFFO2, IFITM2, IFNAR2, IFNGR1, IFT25, IFT38, IFT80, IGF2BP1, IGF2BP3, IGHMBP2, IK, IL5, ILF3,
IMMP2L, IMMT, IMPDH1, IMPDH2, INAFM1, ING1, ING3, INKA2, INO80B, INO80B-WBP1, INPPL1, INTS10, INTS11, INTS12, INTS14, INTS5, INTS6, INTS7, IPO11, IPO4, IPO9, IQCH, IRAK1, IRAK4, IRF2BP2,
IRF2BPL, IRF7, ISG20, ISL2, ISLR2, IST1, ITFG1, ITGA3, ITGAV, ITGB1, ITGB3, ITGB4, ITM2B, ITPKC, ITPR1, IZUMO4, JADE1, JARID2, JDP2, JMJD6, JMJD8, JOSD1, JPT2, JRKL, JUP,
KANSL2, KANSL3, KAT2A, KAT2B, KAT6B, KAT8, KATNBL1, KAZALD1, KBTBD2, KBTBD3, KBTBD4, KCMF1, KCNAB2, KCNIP2, KCNJ11, KCNK5, KCNQ4, KCTD15, KCTD18, KCTD20, KCTD3, KCTD5, KDELR2, KDM2A, KDM2B,
KDM3A, KDM3B, KDM4B, KDM6B, KHDC4, KHSRP, KIAA0319L, KIAA0753, KIAA1143, KIAA1191, KIAA1958, KIAA2013, KIF13A, KIF14, KIF15, KIF16B, KIF18A, KIF20B, KIF21A, KIF3B, KIFC2, KLF16, KLF3, KLF6, KLHDC2,
KLHDC4, KLHL12, KLHL8, KLLN, KMT2A, KMT2C, KMT2D, KMT2E, KMT5A, KPNA1, KPNA2, KRI1, KRIT1, KRT18, LAMP1, LAMTOR1, LAMTOR2, LANCL2, LAP3, LARP1, LARP4, LARS2, LASP1, LATS1, LDHA,
LDLR, LGALS8, LIMD1, LIME1, LIMS1, LIN28B, LIN7C, LLGL2, LMBR1, LMBRD1, LMO2, LMO4, LONP1, LONRF3, LPCAT4, LRCH4, LRP10, LRP12, LRP5, LRPAP1, LRRC23, LRRC37A3, LRRC41, LRRC57, LRRC59,
LRRC61, LRRC8B, LRRC8E, LRTOMT, LSM10, LSM11, LSM14A, LSM14B, LSM4, LSM5, LSR, LTAP1, LTBP2, LTBP3, LUC7L2, LUZP1, LY6G5C, LYL1, LYSET, LYSMD3, LZIC, LZTR1, MACO1, MAEA, MAF1,
MAGEF1, MAGI1, MALSU1, MAML1, MAML3, MAN1A2, MANBAL, MANSC1, MAP1LC3B, MAP2K1, MAP2K5, MAP3K11, MAP3K12, MAP3K7, MAP4K4, MAPK1, MAPK1IP1L, MAPK8IP3, MAPT, MARCHF7, MARCHF8, MARF1, MARK4, MARS1, MASTL,
MATK, MATR3, MBD4, MBD6, MBTD1, MCEE, MCF2L, MCL1, MCM2, MCM4, MCMBP, MCOLN1, MCPH1, MCRIP1, MDH1, MDH2, MDK, MDM4, MDN1, MDP1, ME1, MEAF6, MECOM, MECP2, MECR,
MED1, MED13L, MED23, MED29, MEF2D, MEIS2, MEMO1, MEPCE, METAP1, METAP1D, METTL1, METTL15, METTL23, METTL2B, METTL5, METTL8, METTL9, MFGE8, MFN2, MFSD8, MGAT1, MGAT4B, MGME1, MGRN1, MICAL3,
MICU2, MIDN, MIER2, MIF4GD, MINDY2, MKLN1, MKNK2, MKRN3, MLEC, MLLT1, MMP11, MMRN2, MOB3A, MOCOS, MON2, MORC3, MORF4L1, MORF4L2, MOV10, MPC2, MPDU1, MPHOSPH10, MPLKIP, MPPE1, MPST,
MRC2, MRGBP, MRNIP, MROH8, MRPL14, MRPL15, MRPL16, MRPL20, MRPL21, MRPL3, MRPL30, MRPL38, MRPL39, MRPL40, MRPL47, MRPL48, MRPL53, MRPL58, MRPL9, MRPS14, MRPS18C, MRPS2, MRPS22, MRPS24, MRPS27,
MRPS28, MRPS30, MRPS31, MRPS35, MRPS7, MRRF, MSH5, MSRB2, MSX1, MTA3, MTCH2, MTERF3, MTF1, MTF2, MTMR1, MTMR10, MTRF1L, MTSS2, MTX1, MTX2, MUS81, MVD, MVK, MXRA8, MYC,
MYCBP2, MYCBPAP, MYL12A, MYL6, MYL6B, MYO15B, MYO1B, MYO1C, MYSM1, MZB1, MZF1, MZT2A, NAA38, NAA50, NABP1, NACA, NADK, NADSYN1, NAE1, NAF1, NAGK, NAGS, NAMPT, NANS, NAPEPLD,
NAPG, NARF, NARS1, NBN, NBPF1, NCAM2, NCAPD2, NCBP3, NCDN, NCK1, NCKAP5L, NCOA3, NCOA5, NCOR1, NCOR2, NDE1, NDRG2, NDUFA11, NDUFA12, NDUFA13, NDUFA2, NDUFAF1, NDUFAF5, NDUFB10, NDUFB5,
NDUFC1, NDUFS3, NDUFS7, NDUFV2, NEDD8, NEDD8-MDP1, NEIL3, NEK7, NEK8, NELFE, NET1, NEU1, NEURL2, NFAT5, NFATC2IP, NFE2L2, NFIA, NFIL3, NFKB1, NFKB2, NFKBIA, NFKBID, NFKBIZ, NFYC, NICOL1,
NIFK, NIPA2, NIT1, NKD1, NKIRAS1, NKRF, NKTR, NME1, NME2, NMNAT1, NMRAL1, NOB1, NOC4L, NOCT, NOL10, NOL7, NOM1, NOP56, NOP58, NPIPB2, NPW, NQO1, NQO2, NR2F1, NR4A2,
NR5A2, NRBF2, NRBP1, NRDC, NRDE2, NRF1, NRIP3, NSA2, NSFL1C, NSL1, NSUN2, NSUN4, NUB1, NUCLEOLIN, NUDCD3, NUDT3, NUDT4, NUDT4B, NUF2, NUFIP2, NUMA1, NUP133, NUP160, NUP210, NUP58,
NUP85, NUP93, NUP98, NUTF2, NVL, NXF1, NXT1, NXT2, OAT, OAZ3, ODC1, ODR4, OGA, OGFOD2, OGT, OPA1, OPN3, OPRL1, ORC2, ORC3, ORC5, OSBPL10, OSR2, OTUB1, OTUD4,
OXLD1, OXR1, OXSR1, P2RX4, P2RY11, P3H4, P4HB, PACSIN2, PAF1, PAFAH1B3, PAIP1, PAIP2, PAK2, PALS1, PAN3, PANK2, PAQR9, PARK7, PARN, PAXBP1, PBRM1, PC, PCBP2, PCCB, PCDH1,
PCF11, PCID2, PCK2, PCLAF, PCMTD2, PCNA, PCNX4, PCSK7, PDAP1, PDCD2, PDCD6, PDCD6IP, PDE4A, PDE4D, PDE6D, PDE8A, PDE9A, PDHA1, PDIA4, PDIA5, PDIK1L, PDS5A, PDXDC1, PELI1, PELP1,
PEPD, PEX13, PEX2, PEX3, PEX39, PEX5, PFAS, PFDN2, PFKFB3, PFKM, PFKP, PFN2, PFN3, PGAM1, PGAP1, PGAP2, PGBD2, PGBD4, PGK1, PGM2, PGRMC2, PGS1, PHB1, PHF13, PHF19,
PHF21A, PHF23, PHKB, PHLDB1, PHTF1, PHTF2, PHYH, PI4KA, PI4KB, PIAS4, PIDD1, PIERCE1, PIEZO1, PIGA, PIGG, PIGL, PIGO, PIGP, PIH1D1, PIK3CA, PIM1, PIM2, PINX1, PIP4K2A, PIP4K2B,
PIP4P2, PISD, PITHD1, PITRM1, PITX1, PKD2L2, PKDCC, PKIG, PKM, PKN1, PLAGL1, PLAGL2, PLBD1, PLEC, PLEKHF2, PLEKHG2, PLEKHJ1, PLEKHO1, PLIN2, PLK1, PLK4, PLOD3, PLRG1, PMAIP1, PMPCB,
PNCK, PNKP, PNMT, PNRC1, POFUT1, POFUT3, POLA1, POLD1, POLD4, POLDIP2, POLDIP3, POLE2, POLG, POLR1E, POLR1F, POLR2A, POLR2D, POLR2M, POLR3C, POLR3D, POMP, PON2, POR, PORCN, PPARGC1A,
PPARGC1B, PPAT, PPCDC, PPFIA3, PPIA, PPIE, PPIG, PPIL2, PPIL4, PPM1D, PPM1F, PPP1CC, PPP1R13B, PPP1R14B, PPP1R15A, PPP1R15B, PPP1R18, PPP1R37, PPP1R3E, PPP1R3F, PPP2CA, PPP2R2A, PPP3CB, PPP3CC, PPP4C,
PPP4R2, PPP4R3A, PPP6C, PPP6R3, PPT2, PRAME, PRC1, PRDM15, PRDX1, PRDX2, PRDX5, PRELID2, PRELID3A, PREPL, PRICKLE3, PRKAB1, PRKAB2, PRKACA, PRKACB, PRKAG1, PRKDC, PRLR, PRMT1, PRMT6, PROCA1,
PRORP, PROS1, PRPF19, PRPF31, PRPF40A, PRPF8, PRPS2, PRR14, PRR14L, PRR4, PRRC2B, PRRT1, PRSS36, PSD, PSEN1, PSMA1, PSMA5, PSMB3, PSMC2, PSMC5, PSMD1, PSMD3, PSMD4, PSMD5, PSMD6,
PSMD7, PSMD8, PSME3, PSMF1, PSMG1, PSMG2, PSMG3, PSRC1, PSTK, PTBP1, PTCD1, PTDSS1, PTEN, PTGER3, PTK7, PTMA, PTOV1, PTPA, PTPN1, PTPN12, PTPN18, PTPN2, PTPN4, PTPN9, PTPRA,
PTPRN, PTPRU, PTS, PUM1, PUM2, PUS10, PUS7L, PXT1, PYCR1, PYCR2, PYGL, PYGO1, PYY, QRICH1, QSER1, R3HDM2, RAB11A, RAB11FIP2, RAB12, RAB32, RAB3D, RAB5IF, RAB9A, RABEP2, RABEPK,
RABGEF1, RAC1, RACGAP1, RACK1, RAD1, RAD23B, RAD50, RAD51, RAD52, RAD9B, RAG1, RAN, RANBP1, RANBP2, RANBP9, RAP2B, RAP2C, RAPGEF1, RARS2, RASA1, RASGRP2, RASIP1, RASSF5, RBBP5, RBM12B,
RBM14, RBM15, RBM15B, RBM17, RBM18, RBM25, RBM28, RBM34, RBM38, RBM39, RBMS1, RBPJ, RBPMS, RBSN, RC3H1, RCC1, RCOR1, RCOR3, RDH13, RDX, REPIN1, REST, RETSAT, REV1, REV3L,
REXO1, RFC5, RFESD, RFK, RFX1, RFX2, RFX3, RFX5, RGS19, RGS5, RHBDD3, RHCE, RHOBTB3, RHOF, RILPL2, RIMOC1, RIN2, RING1, RIOK1, RIPK1, RMDN1, RMI1, RMND1, RMND5B, RNASE4,
RNASEH2A, RNASEH2B, RNF10, RNF111, RNF113A, RNF115, RNF130, RNF166, RNF169, RNF19B, RNF207, RNF214, RNF24, RNF32, RNF4, RNF44, RNF6, RNF7, RNPEP, RO60, ROM1, RPA2, RPAP2, RPAP3, RPF1,
RPF2, RPL11, RPL13A, RPL14, RPL15, RPL17, RPL17-C18orf32, RPL18, RPL18A, RPL19, RPL22L1, RPL23, RPL23A, RPL24, RPL27, RPL28, RPL29, RPL3, RPL35, RPL36A, RPL36A-HNRNPH2, RPL37, RPL39L, RPL41, RPL5,
RPL6, RPLP0, RPLP2, RPN1, RPN2, RPP40, RPS10, RPS10-NUDT3, RPS11, RPS13, RPS16, RPS18, RPS19BP1, RPS20, RPS25, RPS26, RPS3, RPS4X, RPS5, RPS6KA5, RPS7, RRAS2, RRBP1, RRN3, RRP7A,
RSAD1, RSBN1, RSRC1, RTN3, RTN4, RTRAF, RUNDC3A, RUSC2, RWDD3, RYBP, RYK, S100A11, S100A2, S100PBP, SACK1D, SAE1, SAFB, SALL2, SAMD11, SAP18, SAR1A, SAR1B, SARAF, SART1, SAT1,
SAT2, SAV1, SCAF4, SCAND3, SCAPER, SCARB1, SCLT1, SCMH1, SCP2, SCRIB, SDAD1, SDCBP, SDF4, SDHAF2, SDHAF3, SEC11A, SEC14L1, SEC22C, SEC24A, SEC31A, SEC61A2, SEC63, SECISBP2, SEL1L, SELENOF,
SELENOH, SENP1, SEPSECS, SEPTIN2, SEPTIN5, SEPTIN7, SERF2, SERINC5, SERP1, SERPINB9, SERTAD2, SERTAD3, SETD2, SETD5, SETD9, SETDB1, SETDB2, SEZ6, SF1, SF3A1, SF3A2, SFMBT1, SFXN4, SGK1, SGO2,
SGPL1, SGSM3, SGTA, SH3BGRL2, SH3BP5, SH3GL1, SH3YL1, SHARPIN, SHCBP1, SHH, SHLD1, SHROOM1, SIAH1, SIGMAR1, SIL1, SIN3A, SIN3B, SIRAL2, SIRT1, SIRT5, SIRT6, SIX5, SKIC2, SKIC8, SKIDA1,
SKIL, SLBP, SLC12A6, SLC16A1, SLC16A3, SLC1A4, SLC1A5, SLC20A1, SLC20A2, SLC24A1, SLC25A12, SLC25A16, SLC25A23, SLC25A26, SLC25A30, SLC25A36, SLC25A37, SLC25A4, SLC25A44, SLC25A45, SLC29A1, SLC2A1, SLC30A5, SLC30A6, SLC35A3,
SLC35A4, SLC35B2, SLC35B3, SLC35F5, SLC35H1, SLC36A4, SLC37A3, SLC39A14, SLC39A9, SLC43A1, SLC43A2, SLC43A3, SLC44A1, SLC4A7, SLC5A6, SLC60A2, SLC66A1, SLC6A8, SLC71A1, SLC9A1, SLCO2A1, SLCO4A1, SLIRP-OT1, SLMAP, SLX9,
SMAD5, SMAP1, SMAP2, SMARCD2, SMC4, SMG5, SMG8, SMIM10L1, SMIM13, SMIM19, SMIM29, SMNDC1, SMPD2, SMU1, SNAP23, SNAP29, SNAPIN, SND1, SNF8, SNRNP40, SNRNP70, SNRPB, SNRPD1, SNRPD3, SNRPG,
SNTB2, SNUPN, SNX1, SNX19, SNX25, SNX29, SNX5, SNX6, SOAT1, SOCS2, SOCS3, SOCS4, SOD1, SOD2, SON, SORBS1, SORBS3, SOX18, SOX6, SOX7, SP3, SP4, SPAG4, SPATA1, SPATA33,
SPATS2, SPCS2, SPDYC, SPEN, SPG7, SPHK2, SPIDR, SPINT2, SPIRE1, SPMIP6, SPOPL, SPRED2, SPRYD4, SPRYD7, SPTSSA, SRA1, SRCIN1, SRD5A1, SREK1, SRGAP3, SRP68, SRPRA, SRRM2, SRRM3, SRSF1,
SRSF3, SRSF5, SRSF7, SRXN1, SS18, SSB, SSBP4, SSC4D, SSR3, SSU72, SSX2IP, ST7L, STAG2, STAG3, STAM2, STAT1, STAT3, STAU1, STEAP3, STIL, STIM1, STIP1, STK35, STK4, STMN3,
STMP1, STRADA, STRN3, STX16, STX16-NPEPL1, STX18, STX5, STYX, STYXL1, SUB1, SUCLG2, SUCO, SUGCT, SUGP2, SULT6B1, SUMO1, SUMO3, SUPT5H, SUPV3L1, SURF6, SVBP, SYAP1, SYBU, SYCN, SYNCRIP,
SYNGAP1, SYNGR3, SYNJ1, SYTL1, SZRD1, TACC2, TACO1, TADA3, TAF12, TAF13, TAF2, TAF7, TAF8, TAFA2, TAMM41, TANGO6, TAOK1, TAPT1, TARBP2, TARDBP, TATDN2, TATDN3, TBC1D1, TBC1D12, TBC1D13,
TBC1D15, TBC1D17, TBC1D19, TBC1D22B, TBC1D5, TBCD, TBL1X, TBL1XR1, TBL2, TBX15, TCAF1, TCAIM, TCEA1, TCEA2, TCF12, TCF25, TCF7L2, TCFL5, TCOF1, TCTN3, TDP1, TDRD7, TEAD2, TENT2, TENT4A,
TERF2, TESMIN, TEX2, TEX22, TF, TFAM, TFG, TFPT, TFR2, TGFBR3, TGIF1, TGIF2, TGIF2-RAB5IF, TGS1, THADA, THBS3, THNSL1, THOC2, THOC6, THRAP3, THTPA, THUMPD2, THUMPD3, TIAL1, TICAM1,
TIFA, TIGD1, TIGD5, TIMELESS, TIMM10B, TIMM13, TIMM17A, TIMM21, TIMM23, TIMM44, TIMMDC1, TIPIN, TJAP1, TK1, TK2, TLCD4, TLCD4-RWDD3, TLE5, TLK2, TM2D3, TMA16, TMBIM6, TMED1, TMED2, TMED3,
TMED5, TMEM106B, TMEM138, TMEM167A, TMEM167B, TMEM170A, TMEM179B, TMEM187, TMEM209, TMEM214, TMEM217, TMEM222, TMEM242, TMEM248, TMEM258, TMEM263, TMEM267, TMEM33, TMEM41A, TMEM43, TMEM44, TMEM52, TMEM60, TMEM63B, TMEM68,
TMEM70, TMEM79, TMLHE, TMPRSS3, TMSB4X, TMUB1, TMX1, TMX4, TNFRSF12A, TNFRSF8, TNFSF9, TNIP2, TNPO1, TNPO3, TNRC6A, TNRC6B, TNRC6C, TOLLIP, TOMM20, TOMM22, TOMM40, TOMM5, TOMM6, TOP2A, TOR1AIP2,
TOR4A, TP53INP2, TPCN2, TPD52, TPK1, TPM3, TPM4, TPR, TPRA1, TRAF6, TRAF7, TRAPPC12, TRAPPC4, TREX1, TRIAP1, TRIB3, TRIM11, TRIM25, TRIM28, TRIM37, TRIM44, TRIM62, TRIM74, TRIP10, TRIP11,
TRIP12, TRIP4, TRMT10C, TRMT112, TRMT2A, TRMT61B, TRPC4AP, TRPM4, TRUB2, TSACC, TSC22D1, TSEN54, TSFM, TSG101, TSN, TSPAN14, TSPYL2, TSSK3, TSSK6, TTBK2, TTC1, TTC4, TTC6, TTI2, TTLL6,
TTYH1, TUBA1B, TUBB, TUBB2A, TUBB4B, TUBG2, TUBGCP2, TUBGCP5, TWSG1, TXLNG, TXN2, TXNDC12, TXNDC17, TXNDC9, TXNL1, TXNRD1, TXNRD2, TYMS, TYRO3, U2AF2, U2SURP, UBA1, UBA52, UBALD2, UBAP2,
UBAP2L, UBE2B, UBE2C, UBE2D1, UBE2D3, UBE2D4, UBE2E1, UBE2F, UBE2F-SCLY, UBE2H, UBE2I, UBE2J1, UBE2J2, UBE2L3, UBE2S, UBE2V2, UBE2Z, UBE3C, UBFD1, UBIAD1, UBN1, UBP1, UBQLN2, UBQLN4, UBR3,
UBTF, UBXN2B, UBXN7, UCHL5, UCP2, UFD1, UFL1, UFSP1, UGP2, UHRF1, UMPS, UPF2, UQCC1, UQCC2, UQCC5, UQCC6, UQCRH, URGCP, USHBP1, USP15, USP16, USP19, USP25, USP28, USP32,
USP34, USP36, USP38, USP39, USP4, USP42, USP45, USPL1, UTP18, UTP4, UTS2B, VAMP2, VANGL2, VAPA, VARS1, VARS2, VASP, VAT1, VDAC2, VEZF1, VHL, VIPAS39, VMA12, VMA21, VMAC,
VPS13D, VPS26A, VPS26C, VPS28, VPS29, VPS37A, VPS37B, VPS51, VPS52, VPS54, VPS9D1, VSIG10, VSNL1, VWDE, WAC, WARS1, WARS2, WASF1, WASHC4, WBP2, WBP4, WDHD1, WDPCP, WDR11, WDR18,
WDR25, WDR31, WDR33, WDR41, WDR45B, WDR47, WDR53, WDR59, WDR81, WDR82, WEE1, WHR1, WRAP73, WSB2, WTAP, WTIP, XPA, XPO1, XPO6, XPO7, XRCC3, XRCC4, XRN1, XRN2, XRRA1,
YAE1, YAP1, YARS1, YEATS4, YIF1A, YIPF6, YIPF7, YLPM1, YME1L1, YPEL5, YRDC, YTHDC1, YTHDF2, YWHAQ, ZAR1L, ZBED11, ZBED6, ZBTB10, ZBTB26, ZBTB33, ZBTB38, ZBTB4, ZBTB40, ZBTB43, ZBTB7B,
ZC2HC1C, ZC3H11A, ZC3H12A, ZC3H7A, ZC4H2, ZCCHC17, ZCCHC7, ZCCHC9, ZCWPW1, ZCWPW2, ZDHHC14, ZDHHC17, ZER1, ZFAND1, ZFAND5, ZFAND6, ZFHX2, ZFP1, ZFP36, ZFP36L1, ZFP69B, ZFPL1, ZFPM1, ZFTRAF1, ZFYVE21,
ZMYM4, ZMYND8, ZNF106, ZNF114, ZNF12, ZNF143, ZNF146, ZNF148, ZNF18, ZNF184, ZNF200, ZNF207, ZNF239, ZNF24, ZNF248, ZNF266, ZNF280D, ZNF3, ZNF331, ZNF343, ZNF385A, ZNF408, ZNF410, ZNF414, ZNF44,
ZNF444, ZNF451, ZNF485, ZNF491, ZNF500, ZNF503, ZNF511, ZNF511-PRAP1, ZNF516, ZNF517, ZNF518A, ZNF524, ZNF555, ZNF557, ZNF564, ZNF565, ZNF566, ZNF574, ZNF580, ZNF581, ZNF584, ZNF587B, ZNF589, ZNF596, ZNF598,
ZNF605, ZNF606, ZNF611, ZNF646, ZNF652, ZNF668, ZNF670, ZNF670-ZNF695, ZNF672, ZNF70, ZNF700, ZNF706, ZNF707, ZNF710, ZNF721, ZNF746, ZNF76, ZNF775, ZNF785, ZNF786, ZNF787, ZNF800, ZNF821, ZNF827, ZNF837,
ZNF846, ZNF879, ZNHIT1, ZNRF1, ZSCAN30, ZSCAN5A, ZSWIM4, ZSWIM9
